Organism: Homo sapiens
Source: miEAA, miRPathDB WikiPathways mature

microRNAs (34):
hsa-miR-6839-3p, hsa-miR-138-5p, hsa-miR-181a-5p, hsa-miR-4483, hsa-miR-4507, hsa-miR-6822-3p, hsa-miR-1276, hsa-miR-200b-3p, hsa-miR-629-5p, hsa-miR-6846-3p, hsa-miR-1261, hsa-miR-9-3p, hsa-miR-8057, hsa-miR-34a-5p, hsa-miR-6759-5p, hsa-miR-432-3p, hsa-miR-550a-3p, hsa-miR-1293, hsa-miR-6859-3p, hsa-miR-4261, hsa-miR-146a-3p, hsa-miR-5004-3p, hsa-miR-6748-5p, hsa-miR-659-3p, hsa-miR-299-5p,
hsa-miR-5000-5p, hsa-miR-760, hsa-miR-4766-5p, hsa-miR-6745, hsa-miR-6793-5p, hsa-miR-299-3p, hsa-miR-5693, hsa-miR-363-5p, hsa-miR-652-3p

microRNA set: FBXL10 enhancement of MAP/ERK signaling in diffuse large B-cell lymphoma
